Organism: Mus musculus
Source: Enrichr library MGI Mammalian Phenotype 2017
Set type: genes associated with a phenotype

Genes (17):
- Atp6v0a4 (ATPase, H+ transporting, lysosomal V0 subunit A4)
- Atp6v1b1 (ATPase, H+ transporting, lysosomal V1 subunit B1)
- Edn2 (endothelin 2)
- Ercc1 (excision repair cross-complementing rodent repair deficiency, complementation group 1)
- Gpr4 (G protein-coupled receptor 4)
- Hbb-b1 (hemoglobin, beta adult major chain)
- Kcnj1 (potassium inwardly-rectifying channel, subfamily J, member 1)
- mt-Nd6 (NADH dehydrogenase 6, mitochondrial)
- Nos1 (nitric oxide synthase 1, neuronal)
- Oxct1 (3-oxoacid CoA transferase 1)
- REN
- Rhcg (Rh family C glycoprotein)
- Slc12a1 (solute carrier family 12, member 1)
- Slc4a1 (solute carrier family 4 (anion exchanger), member 1)
- Slc4a4 (solute carrier family 4 (anion exchanger), member 4)
- Sod2 (superoxide dismutase 2, mitochondrial)
- Wnk4 (WNK lysine deficient protein kinase 4)

Set: MP:0003031 acidosis
